Organism: Homo sapiens
Source: miEAA, miRTarBase mature

microRNAs (73):
hsa-miR-7162-3p, hsa-let-7b-5p, hsa-let-7e-5p, hsa-miR-4478, hsa-miR-92a-3p, hsa-miR-4500, hsa-miR-98-5p, hsa-miR-4458, hsa-miR-6079, hsa-let-7g-5p, hsa-miR-202-3p, hsa-miR-4728-5p, hsa-miR-6883-5p, hsa-let-7i-5p, hsa-miR-3976, hsa-miR-3190-3p, hsa-miR-3180, hsa-miR-3196, hsa-miR-4710, hsa-miR-30b-3p, hsa-miR-149-3p, hsa-miR-7106-5p, hsa-miR-6816-5p, hsa-miR-3617-3p, hsa-miR-6884-5p,
hsa-miR-1273h-5p, hsa-miR-6888-5p, hsa-miR-7160-5p, hsa-miR-3689c, hsa-miR-671-5p, hsa-miR-6785-5p, hsa-let-7c-5p, hsa-miR-7854-3p, hsa-miR-6780a-5p, hsa-miR-22-3p, hsa-miR-519e-5p, hsa-miR-3929, hsa-miR-3065-3p, hsa-miR-222-3p, hsa-miR-887-5p, hsa-miR-454-5p, hsa-miR-361-5p, hsa-miR-877-3p, hsa-miR-1294, hsa-miR-3689a-3p, hsa-miR-2278, hsa-miR-485-5p, hsa-let-7a-5p, hsa-miR-665, hsa-miR-6828-5p,
hsa-miR-181a-5p, hsa-miR-769-5p, hsa-miR-515-5p, hsa-miR-6779-5p, hsa-miR-3180-3p, hsa-miR-4722-5p, hsa-miR-5695, hsa-miR-6134, hsa-miR-383-3p, hsa-miR-6799-5p, hsa-let-7f-5p, hsa-miR-6165, hsa-let-7d-5p, hsa-miR-30c-1-3p, hsa-miR-423-5p, hsa-miR-3184-5p, hsa-miR-6894-5p, hsa-miR-30c-2-3p, hsa-miR-3689b-3p, hsa-miR-4786-5p, hsa-miR-6788-5p, hsa-miR-1281, hsa-miR-484

microRNA set: PHACTR4
